AMOT
Homo sapiens, miEAA, miRTarBase mature

microRNAs (23):
hsa-miR-103a-3p, hsa-miR-107, hsa-miR-127-5p, hsa-miR-15a-5p, hsa-miR-15b-5p, hsa-miR-16-5p, hsa-miR-195-5p, hsa-miR-205-5p, hsa-miR-221-3p, hsa-miR-340-5p, hsa-miR-371b-5p, hsa-miR-373-5p, hsa-miR-3928-5p, hsa-miR-424-5p, hsa-miR-4310, hsa-miR-497-5p, hsa-miR-500a-5p, hsa-miR-548e-5p, hsa-miR-616-5p, hsa-miR-651-3p, hsa-miR-6806-3p, hsa-miR-6838-5p, hsa-miR-7157-5p
